GO term: phagocytosis, engulfment
Species: Macaca mulatta
Database: Gene Ontology annotations
Description: The internalization of bacteria, immune complexes and other particulate matter or of an apoptotic cell by phagocytosis, including the membrane and cytoskeletal processes required, which involves one of three mechanisms: zippering of pseudopods around a target via repeated receptor-ligand interactions, sinking of the target directly into plasma membrane of the phagocytosing cell, or induced uptake via an enhanced membrane ruffling of the phagocytosing cell similar to macropinocytosis.
Identifier: GO:0006911
Parent terms: is a plasma membrane invagination; part of phagocytosis
Child terms with annotated genes: engulfment of apoptotic cell (8)
Aspect: biological process
Evidence codes: IBA biological aspect of ancestor; IEA electronic annotation; ISS sequence or structural similarity

Genes annotated directly (8):
- A0A5F8A5R9: involved in, IBA
- AIF1 (allograft inflammatory factor 1): involved in, IEA; ISS
- ARHGAP25 (Rho GTPase activating protein 25): involved in, IBA; IEA
- BIN2 (bridging integrator 2): involved in, IBA; IEA
- GSN (gelsolin): involved in, IEA; ISS (has input collagen type I trimer)
- GULP1 (GULP PTB domain containing engulfment adaptor 1): involved in, IBA
- MYH9 (myosin heavy chain 9): involved in, IEA; ISS (has input collagen type I trimer)
- VAMP7 (vesicle associated membrane protein 7): involved in, IBA

Genes annotated directly: involved in, IEA (9):
- ADGRB1 (adhesion G protein-coupled receptor B1)
- ARHGAP12 (Rho GTPase activating protein 12)
- CDC42 (cell division cycle 42)
- CLCN2 (chloride voltage-gated channel 2)
- ELMO1 (engulfment and cell motility 1)
- FCGR1A (Fc gamma receptor Ia)
- MSR1 (macrophage scavenger receptor 1)
- RAC1 (Rac family small GTPase 1)
- SH3BP1 (SH3 domain binding protein 1)

Further genes annotated to more specific terms (6):
BECN1, MEGF10, THBS1, XKR4, XKR7, XKR8
